Organism: Mus musculus
Source: miEAA, miRWalk GO mature

microRNAs (18):
mmu-let-7b-5p mmu-miR-149-5p mmu-miR-15a-5p mmu-miR-17-5p mmu-miR-181a-5p mmu-miR-18a-5p mmu-miR-19b-3p mmu-miR-205-5p mmu-miR-20a-5p mmu-miR-214-3p mmu-miR-216a-5p mmu-miR-217-5p mmu-miR-21a-5p mmu-miR-26a-5p mmu-miR-297a-5p mmu-miR-340-5p mmu-miR-486a-5p mmu-miR-9-5p

microRNA set: GO0046855 inositol phosphate dephosphorylation
